Organism: Homo sapiens
Source: Enrichr library PhenGenI Association 2021
Set type: genes mapped to variants associated with a trait
Resource: https://www.ncbi.nlm.nih.gov/gap/phegeni

Genes (46):
- AFF2 (ALF transcription elongation factor 2)
- ATP5MGP4 (ATP synthase membrane subunit g pseudogene 4)
- BTC (betacellulin)
- BTF3P7 (basic transcription factor 3 pseudogene 7)
- CCNG1 (cyclin G1)
- CDH4 (cadherin 4)
- CEP20 (centrosomal protein 20)
- CWC22 (CWC22 spliceosome associated protein)
- DCLK2 (doublecortin like kinase 2)
- DIP2C-AS1 (DIP2C antisense RNA 1)
- DPP10 (dipeptidyl peptidase like 10)
- DSG3 (desmoglein 3)
- EEF1B2P2 (eukaryotic translation elongation factor 1 beta 2 pseudogene 2)
- EFR3A (EFR3 homolog A)
- GRIA1 (glutamate ionotropic receptor AMPA type subunit 1)
- HCN1 (hyperpolarization activated cyclic nucleotide gated potassium channel 1)
- IDS (iduronate 2-sulfatase)
- ISM1 (isthmin 1)
- LARP4B (La ribonucleoprotein 4B)
- LINC00290 (long independently transcribed non-coding RNA 290)
- LINC00583 (long independently transcribed non-coding RNA 583)
- LINC01121 (long independently transcribed non-coding RNA 1121)
- LINC01235 (long independently transcribed non-coding RNA 1235)
- LINC02145 (long independently transcribed non-coding RNA 2145)
- LOC101927357 (uncharacterized LOC101927357)
- LOC101928923 (uncharacterized LOC101928923)
- LOC90768
- LY86 (lymphocyte antigen 86)
- MED10 (mediator complex subunit 10)
- MIR548AG2 (microRNA 548ag-2)
- MRPL57P6 (mitochondrial ribosomal protein L57 pseudogene 6)
- PAPOLA (poly(A) polymerase alpha)
- PARM1 (prostate androgen-regulated mucin-like protein 1)
- PARVG (parvin gamma)
- PIAS1 (protein inhibitor of activated STAT 1)
- RAD51B (RAD51 paralog B)
- RGS1 (regulator of G protein signaling 1)
- RGS13 (regulator of G protein signaling 13)
- RNU6-1 (RNA, U6 small nuclear 1)
- RPL21P55 (ribosomal protein L21 pseudogene 55)
- RPL30P8 (ribosomal protein L30 pseudogene 8)
- RPS15P8 (ribosomal protein S15 pseudogene 8)
- RPS27AP11 (RPS27A pseudogene 11)
- SCHLAP1 (SWI/SNF complex antagonist associated with prostate cancer 1)
- TMCO5A (transmembrane and coiled-coil domains 5A)
- VRK1 (VRK serine/threonine kinase 1)

Gene list: Survival Rate
